# EIF3B

Organism: Homo sapiens
Source: miEAA, NPInter mature

microRNAs (30):
- hsa-miR-1289
- hsa-miR-1298-5p
- hsa-miR-132-3p
- hsa-miR-151a-3p
- hsa-miR-152-3p
- hsa-miR-186-3p
- hsa-miR-188-3p
- hsa-miR-191-3p
- hsa-miR-196b-3p
- hsa-miR-199a-5p
- hsa-miR-199b-5p
- hsa-miR-216a-3p
- hsa-miR-27b-3p
- hsa-miR-3065-3p
- hsa-miR-3129-5p
- hsa-miR-324-3p
- hsa-miR-3681-3p
- hsa-miR-376a-3p
- hsa-miR-376b-3p
- hsa-miR-423-5p
- hsa-miR-4261
- hsa-miR-488-3p
- hsa-miR-494-3p
- hsa-miR-505-3p
- hsa-miR-520f-3p
- hsa-miR-604
- hsa-miR-615-3p
- hsa-miR-874-3p
- hsa-miR-877-3p
- hsa-miR-95-3p
